RAVER2 (Homo sapiens): relations recorded in curated interaction databases

RAVER2 interacts with ALG13 (BioGRID) [PMID 29395067]; BAG2 (BioGRID) [PMID 33961781]; CELF1 (BioGRID) [PMID 29395067]; DTX2 (BioGRID) [PMID 35198878]; ELAVL1 (BioGRID) [PMID 29395067]; HDAC2 (BioGRID) [PMID 30737378]; HIF1AN (IntAct/BioGRID) [PMID 26972000]; HNRNPA1 (BioGRID) [PMID 34079125]; HNRNPLL (IntAct/BioGRID) [PMID 28514442]; NUP35 (BioGRID) [PMID 32344865]; QPRT (IntAct/BioGRID) [PMID 26186194, 28514442, 33961781]; SNRNP40 (BioGRID) [PMID 37689310]; SPATA20 (IntAct/BioGRID) [PMID 28514442, 33961781]; TIMM8A (BioGRID) [PMID 33961781]; TIPARP (BioGRID) [PMID 35439318]; TLE3 (BioGRID) [PMID 37689310]; ZC3H12A (BioGRID) [PMID 35831314].